Gene list: PMC5487013-pone.0179613.s002.xlsx-Cluster 1-GRHL3 GRHL3
Species: Homo sapiens
Database: Enrichr library Rummagene transcription factors
Study: PMC5487013
Set type: gene sets mined from supplementary tables of open-access papers
Resource: https://rummagene.com/

Genes (42):
FOXA2, LYZ, ARHGAP24, BHLHE40, FAM184A, PCDH19, SAMD3, WNT8A, EGFLAM, DLL3, CYP1B1, LOX, CLVS2, C3, HNF1B, LHX1, PRSS3, TMPRSS11E, GLIPR1, SCGB1A1, CCKBR, ANPEP, SHISA6, PPP1R17, PRSS1,
PRSS3P2, ELMO1, NTS, NRCAM, GPX2, AMIGO2, PRSS2, PRDM1, GYPA, TNFSF10, STMN2, LRIG3, TNFRSF9, GYPB, CD177, GYPE, SOX17
